# Human Exc L3-5 RORB TNNT2

Organism: Homo sapiens
Source: Enrichr library Allen Brain Atlas 10x scRNA 2021
Set type: marker genes of a cell type
Resource: https://portal.brain-map.org/

Up-regulated or higher (69):
LOC105371832, AARS1, HIF1A, P4HA1, IDI1, ELAPOR1, ATP6V0B, LOC105369694, PDCD10, DMTN, LINC01089, LOC339874, SIAE, LRRC34, CNRIP1, NFIC, SGPL1, VPS35, RUNDC3A, CCSAP, STARD4, PIN1, STAG2, PLK2, NME9,
LOC101929617, FAM66D, MYLK, NHLRC2, PGRMC2, BZW2, SAXO6, SGSM2, RSU1, MSRB3, BNIP3, RPSA, TGFBR1, AGAP3, MACIR, HNMT, DISP1, ITPK1, IFT122, EIF4E, WSB2, TNNT2, LRP2BP, STRAP, SLC20A1,
FEZ2, ARK2C, BRD4, STAU1, INTS6L, RTKN2, NSUN6, OPTN, SCHLAP1, MSMO1, MAK, ETS2, TMPO, ACTN4, LOC105379057, RHOBTB2, DIPK2A, CA11, ANKS6

Down-regulated or lower (6):
- DSCAML1 (DS cell adhesion molecule like 1)
- GARNL3 (GTPase activating Rap/RanGAP domain like 3)
- ROBO1 (roundabout guidance receptor 1)
- ROBO2 (roundabout guidance receptor 2)
- TENM3 (teneurin transmembrane protein 3)
- TMEM108 (transmembrane protein 108)
